coenzyme A biosynthetic process
Sus scrofa, Gene Ontology annotations

The chemical reactions and pathways resulting in the formation of coenzyme A, 3'-phosphoadenosine-(5')diphospho(4')pantatheine, an acyl carrier in many acylation and acyl-transfer reactions in which the intermediate is a thiol ester.

Identifier: GO:0015937
Synonyms: CoA biosynthesis; coenzyme A anabolism; coenzyme A biosynthesis; coenzyme A formation; coenzyme A synthesis
Parent terms: is a coenzyme A metabolic process; is a sulfur compound biosynthetic process; is a purine-containing compound biosynthetic process; is a nucleoside phosphate biosynthetic process
Aspect: biological process
Evidence codes: IBA biological aspect of ancestor; IEA electronic annotation

Genes annotated directly (5):
- ACAT1 (acetyl-CoA acetyltransferase 1): involved in, IEA
- COASY (Coenzyme A synthase): involved in, IEA
- PANK1 (pantothenate kinase 1): involved in, IEA
- PPCDC (phosphopantothenoylcysteine decarboxylase): involved in, IBA; IEA
- PPCS (phosphopantothenoylcysteine synthetase): involved in, IBA; IEA

Genes annotated directly: involved in, IEA; IBA (4):
- DCAKD (dephospho-CoA kinase domain containing)
- PANK2 (pantothenate kinase 2)
- PANK3 (pantothenate kinase 3)
- PANK4 (pantothenate kinase 4 (inactive))
